# phosphogluconate dehydrogenase (decarboxylating) activity

Organism: Escherichia coli K-12
Source: Gene Ontology annotations
Aspect: molecular function
Evidence codes: IBA biological aspect of ancestor; IDA direct assay; IEA electronic annotation; IMP mutant phenotype

Catalysis of the reaction: 6-phospho-D-gluconate + NADP+ = D-ribulose 5-phosphate + CO2 + NADPH + H+.

Genes annotated directly (1):
- gnd (6-phosphogluconate dehydrogenase, decarboxylating): enables, IDA PMID:19686854; IDA PMID:35519; IDA PMID:4387807; IMP PMID:4869212; 2 more

Identifier: GO:0004616
Parent terms: is a oxidoreductase activity, acting on the CH-OH group of donors, NAD or NADP as acceptor
